ATR-ATRIP complex
Drosophila melanogaster, Gene Ontology annotations

A protein complex that contains the protein kinase ATR and ATR-interacting protein (ATRIP) and binds single-stranded DNA; ssDNA binding affinity is increased in the presence of replication protein A.

Identifier: GO:0070310
Parent terms: is a nuclear protein-containing complex
Aspect: cellular component
Evidence codes: IPI physical interaction

Genes annotated directly (2):
- mei-41 (meiotic 41): part of, IPI PMID:10559981
- mus304 (mutagen-sensitive 304): part of, IPI PMID:10559981
